Diphtheria
Homo sapiens, Enrichr library DisGeNET

Set type: genes associated with a disease
Resource: https://www.disgenet.org

Genes (68):
CD19 TBCA NPHS2 TNF IL7 SFXN1 APOL1 IGF2 NFKB1 EPX SLC35D3 IL2 RAD51 FADD ATXN3 POMC HSP90B2P GRP EGF PLAUR EEF2 NPY EGFR IL3 AGRP
HDC TSLP HCRT AFP LGALS4 FARP2 VEGFA DPH2 MSLN IL2RA MUC1 MOG PAX3 ALB FOXP3 ANK1 HBEGF H19 CSF2 P4HB LYZ ISG20 ITGAM SIGLEC1 CLEC9A
ITIH4 TOX RN7SL263P CSF3 SST KLK3 PPP1R42 ITGAX LGR5 ENPP3 ABL1 TRAF6 IL13 TSPYL2 GH1 SNCAIP ATN1 FOXO1
